GO term: spermidine binding
Species: Mus musculus
Database: Gene Ontology annotations
Description: Binding to spermidine, N-(3-aminopropyl)-1,4-diaminobutane.
Identifier: GO:0019809
Parent terms: is a polyamine binding; is a cation binding
Aspect: molecular function
Evidence codes: IBA biological aspect of ancestor; IEA electronic annotation; ISO sequence orthology

Genes annotated directly (2):
- Sat1 (spermidine/spermine N1-acetyl transferase 1): enables, IBA; ISO; IEA
- Satl1 (spermidine/spermine N1-acetyl transferase-like 1): enables, IBA
